Organism: Bos taurus
Source: Gene Ontology annotations
Aspect: biological process
Evidence codes: IEA electronic annotation

Genes annotated directly (1):
- CLEC7A (C-type lectin domain containing 7A): involved in, IEA

GO term: detection of fungus
The series of events in which a stimulus from a fungus is received and converted into a molecular signal.
Identifier: GO:0016046
Synonyms: detection of fungi
Parent terms: is a response to fungus; is a detection of other organism
